Transcription factor: LHX5 (LIM homeobox 5)
Species: Homo sapiens
Database: ChEA3 tissue library, skin
Content: genes co-expressed with the factor in samples of this tissue

Co-expressed genes (300):
FEZF1, LSR, RTN4R, CDH3, SYT7, CYP26A1, SPINT2, DDR1, LMTK3, CYP2S1, BAIAP2L1, F11R, FBXO2, SPINT1, PRKCZ, RNF44, MID1IP1, RPS6KA1, SDK2, MISP, TRIB3, STXBP2, EPHB4, NALF2, PPM1J,
LRRC61, PCDH1, LARGE2, CDK18, AGRN, MMP15, LRRC8A, TMEM61, CNKSR1, AP1M2, SREBF2, CDH1, PROSER2, AXIN1, JPH4, COL4A6, ARHGEF16, RP5-1187M17.10, CBLC, RP11-544M22.13, PRR36, SLC7A5, KRTCAP3, KLRG2, HYOU1,
SOX15, HCN4, LAMB3, FAM163B, CLDN7, FGF11, TTLL12, ENTPD2, UNC5A, SYNDIG1L, NHERF1, PCK2, EFNB1, CA11, MDFI, C2CD4C, PTPRF, BCAM, BCR, S100A14, NHSL3, DDIT4, FIGNL2, VAV2, SLC3A2,
ANXA3, TMEM82, PITPNM3, AARS1, RBM38, TCF3, MICALL1, KRT17, ERICH2, TMEFF1, SEMA4B, SERINC2, RBCK1, TMEM63B, AHCY, CACNG7, SLC38A5, PLPPR3, EPHA8, KDF1, ATP13A2, OCIAD2, ELMO3, LRRK1, ARTN,
ARRDC1, NOTCH1, HES3, SACK1H, TRAF4, IRF6, CDCP1, CARD11, LEMD1, ZIC2, MST1R, AREG, TMEM102, IGLON5, CD1D, YBX2, HTR7, ITGB4, PPP1R26, CORO2A, ECEL1P1, PRSS8, NKAIN1, HMX2, TMEM114,
GRIK5, TMEM278, GAL3ST3, ST14, ITGA3, SMIM10L2A, SLC1A5, GJB3, PKP2, GRIN1, ARHGEF5, SEMA3F, WNT7A, OTX2, RP11-216L13.16, GNA15, IGFBP2, SMARCD1, PROSER1, CCDC92B, CENPVL3, SLC2A1, ACRBP, NFE2L1, UGT1A6,
B3GNT3, SRMS, C22orf23, AJUBA, RBPMS2, GFY, PORCN, SH3BP1, EPHA1, KRT8, PRSS57, CTD-2105E13.6, FLNB, LAMA5, DSG2, C16orf96, BHLHA9, NIPSNAP1, ADAM8, TJP2, SLC4A11, SHMT2, JPH3, INPP5D, PDLIM1,
BSG, SLC20A2, TCF7L1, FUT3, CD24, ALPL, CLTRN, MTNR1A, C1orf116, ZNF219, CNGA4, PRKCG, APP, SFN, CARD10, LINGO1, OPLAH, UPP1, ALDH4A1, TBC1D2, PACSIN3, TRAP1, OVOL2, LIPG, COL26A1,
SLC16A1, MARK1, CLSTN1, UTF1, EPHA2, PFN3, STRCP1, SLC2A9, GREP1, SSH3, RP11-392E22.3, NECTIN1, IFNL4P1, MKNK2, XPR1, TBL1Y, SLC9A1, SLC33A2, N4BP3, KRT5, TSPAN1, CDIP1, CGN, C19orf84, MARK2,
S100A16, PABPC1L2B, ETV4, SLC75A1, FERMT1, TWNK, RTKN, DTNB, SLC16A13, PRRG2, SESN2, FSCN1, BAK1, TNFRSF10B, FLII, ESRP1, PDYN, GALNT3, TGIF1, AC243734.1, LY6L, EVPLL, CELSR1, SYT6, DVL1,
R3HDM4, PLEK2, TDRKH, NKX1-2, TJP3, TMBIM1, TM7SF3, TSTD1, HES2, CCNJL, LIMK2, SEL1L3, CAPN1, IL1A, KLK4, PRMT1, CTD-2331H12.5, GOLGA2P10, EIF4E1B, DHDH, HRH3, MAP2K1, COL17A1, PRSS45P, PCSK9,
EEF2, DHRS13, GLS2, TRABD2B, LLGL2, BHLHA15, PI4K2A, BCL2L1, ZBED2, ARVCF, TNFRSF21, CTB-60B18.23, TMEM125, ZNF185, GPC4, WFIKKN1, MARS1, GIPC1, RP11-547M24.1, SSC4D, PODXL, PLEKHG3, FAAH, ARHGEF18, APEH
